DGIdb Drug Targets 2026
Organism: Homo sapiens
Source: Harmonizome
Sets of proteins targeted by drugs by data aggregation

TRIBROMSALAN: PPARD, MAPT, VDR, AR
[3H]NEMONAPRIDE: DRD3, DRD2
TUBASTATIN A: HDAC1, HDAC8, NRAS, HDAC6, BRAF
TRIPHENYL PHOSPHATE: NR1I3, AR
  An aryl phosphate resulting from the formal condensation of phosphoric acid with 3 mol eq. of phenol. (Chemical Entities of Biological Interest Ontology, CHEBI_35033)
CP-195543: LTB4R2, LTB4R
CP-481,715: CCR1
IAG933: TEAD3, TEAD2, TEAD4, TEAD1, BRAF
N6022: ADH5, CBR1
GERALDOL: ALOX15, HSD17B10
MRS1486: ADORA3
ANISODINE: CHRM5, ADRB1
AK198: AKR1B1
BRETYLIUM: ADRB1
TERBUTALINE: ADRB2, ADRB1
  A member of the class of phenylethanolamines that is catechol substuted at position 5 by a 2-(tert-butylamino)-1-hydroxyethyl group. (Chemical Entities of Biological Interest Ontology, CHEBI_9449)
BEMCENTINIB: AXL, FLT3
MF63: PTGES
OFTASCEINE: ABCC2
PROCHLORAZ: PPARG, NFE2L2, AR
  A member of the class of ureas that is 1H-imidazole-1-carboxamide substituted by a propyl and a 2-(2,4,6-trichlorophenoxy)ethyl group at the amino nitrogen atom. A fungicide active against a wide range of diseases affecting field crops, fruit, turf and vegetables. (Chemical Entities of Biological Interest Ontology, CHEBI_8434)
ALFAXALONE: AR
CLOBETASOL PROPIONATE: ITGAL, NR3C1, NPSR1, AR
  The 17-O-propionate ester of clobetasol. A potent corticosteroid, it is used to treat various skin disorders, including exzema and psoriasis. (Chemical Entities of Biological Interest Ontology, CHEBI_31414)
CP466722: ATM
PERINDOPRIL: TRIB3, ACE, BDKRB1, AGTR1, G6PD
  An alpha-amino acid ester that is the ethyl ester of N-{(2S)-1-[(2S,3aS,7aS)-2-carboxyoctahydro-1H-indol-1-yl]-1-oxopropan-2-yl}-L-norvaline (Chemical Entities of Biological Interest Ontology, CHEBI_8024)
GATAPARSEN SODIUM: BIRC5
METHYLTESTOSTERONE: NOS1, RORC, NR3C1, AR, ESR1
  A 17beta-hydroxy steroid that is testosterone bearing a methyl group at the 17alpha position. (Chemical Entities of Biological Interest Ontology, CHEBI_27436)
TDI-11861: ADCY10
D4476: CSNK1A1, CSNK1D
RM-2 GA-68: BLM
NAFRONYL OXALATE: JUN, KDM4E, BAZ2B, KDM4A, CYP3A4
ANISODAMINE: ADRB1
BI-7273: BRD9
